Organism: Mus musculus
Source: miEAA, miRTarBase mature

microRNAs (2):
- mmu-miR-340-5p
- mmu-miR-7b-5p

microRNA set: Mbd2
